microRNA set: regulation of myeloid cell differentiation (GO:0045637)
Species: Mus musculus
Database: miEAA, GO Annotations indirect mature

microRNAs (25):
mmu-miR-466k, mmu-miR-3085-3p, mmu-miR-126a-5p, mmu-miR-3087-3p, mmu-miR-335-3p, mmu-miR-466q, mmu-miR-155-5p, mmu-miR-3470a, mmu-miR-466l-5p, mmu-miR-466i-5p, mmu-miR-23b-3p, mmu-miR-224-5p, mmu-miR-466d-5p, mmu-miR-5132-5p, mmu-miR-129-2-3p, mmu-miR-3064-5p, mmu-miR-23a-3p, mmu-miR-126a-3p, mmu-miR-3110-5p, mmu-miR-1896, mmu-miR-377-3p, mmu-miR-122-5p, mmu-miR-5125, mmu-miR-129-1-3p, mmu-miR-877-5p
